Kinase: BMPR1B (bone morphogenetic protein receptor type 1B)
Species: Homo sapiens
Database: KEA3, mentha library
Content: binding partners from mentha

Interacting proteins (22):
- PEG10 (paternally expressed 10)
- BAMBI (BMP and activin membrane bound inhibitor)
- TPRA1 (transmembrane protein adipocyte associated 1)
- BMP2 (bone morphogenetic protein 2)
- EVA1C (eva-1 homolog C)
- APP (amyloid beta precursor protein)
- BMP4 (bone morphogenetic protein 4)
- GDF6 (growth differentiation factor 6)
- BMP7 (bone morphogenetic protein 7)
- BMPR2 (bone morphogenetic protein receptor type 2)
- IGSF1 (immunoglobulin superfamily member 1)
- GDF5 (growth differentiation factor 5)
- USP15 (ubiquitin specific peptidase 15)
- BMPR1B (bone morphogenetic protein receptor type 1B)
- BMPR1A (bone morphogenetic protein receptor type 1A)
- SNX6 (sorting nexin 6)
- SMURF1 (SMAD specific E3 ubiquitin protein ligase 1)
- SMAD6 (SMAD family member 6)
- OTUB1 (OTU deubiquitinase, ubiquitin aldehyde binding 1)
- XIAP (X-linked inhibitor of apoptosis)
- TRAF6 (TNF receptor associated factor 6)
- TSC22D1 (TSC22 domain family member 1)
